juvenile amyotrophic lateral sclerosis type 27
Xenopus tropicalis, Alliance of Genome Resources disease annotations

An amyotrophic lateral sclerosis that is characterized by early childhood-onset lower extremity spasticity manifesting as toe walking and gait abnormalities, followed by progressive lower motor neuron-mediated weakness without sensory signs or symptoms and that has material basis in heterozygous mutation in the SPTLC1 gene on chromosome 9q22.

Identifier: DOID:0081381
Synonyms: ALS27; AMYOTROPHIC LATERAL SCLEROSIS 27, JUVENILE; amyotrophic lateral sclerosis type 27
Parent terms: is a autosomal dominant disease; is a Juvenile Amyotrophic Lateral Sclerosis
Evidence codes: IEA electronic annotation

Associated genes (1):
- sptlc1 (serine palmitoyltransferase, long chain base subunit 1): implicated via orthology, IEA based on SPTLC1 (Hsa)
